# Granulocytic hypoplasia

Organism: Homo sapiens
Source: Human Phenotype Ontology gene annotations

Decreased number of granulocyte precursors in the bone marrow.

Genes with this phenotype in their diseases (2):
- RPL18 (ribosomal protein L18): Diamond-Blackfan anemia 18 (OMIM:618310, 2/2)
- RPL26 (ribosomal protein L26): Diamond-Blackfan anemia 11 (OMIM:614900, 1/1)

Identifier: HP:0012139
Parent terms: is a Abnormal number of granulocyte precursors
